Organism: Mus musculus
Source: Enrichr library MGI Mammalian Phenotype 2017
Set type: genes associated with a phenotype

Genes (22):
- Acer1 (alkaline ceramidase 1)
- Dok1 (docking protein 1)
- Bscl2 (BSCL2 lipid droplet biogenesis associated, seipin)
- Bub1b (BUB1B, mitotic checkpoint serine/threonine kinase)
- Ccny (cyclin Y)
- Cidec (cell death-inducing DFFA-like effector c)
- Drd2 (dopamine receptor D2)
- Eif4ebp1 (eukaryotic translation initiation factor 4E binding protein 1)
- Eif4h (eukaryotic translation initiation factor 4H)
- G0s2 (G0/G1 switch gene 2)
- Ghr (growth hormone receptor)
- Gng3 (guanine nucleotide binding protein (G protein), gamma 3)
- Id2 (inhibitor of DNA binding 2)
- Lpin1 (lipin 1)
- Mstn (myostatin)
- Npy6r (neuropeptide Y receptor Y6)
- Plin1 (perilipin 1)
- Pnrc2 (proline-rich nuclear receptor coactivator 2)
- Pparg (peroxisome proliferator activated receptor gamma)
- Ptpn1 (protein tyrosine phosphatase, non-receptor type 1)
- Rbl1 (RB transcriptional corepressor like 1)
- Samd4 (sterile alpha motif domain containing 4)

Set: MP:0009293 decreased inguinal fat pad weight
